# Cargo Trafficking To Periciliary Membrane R-HSA-5620920

Organism: Homo sapiens
Source: Enrichr library Reactome 2022
Set type: genes taking part in a curated pathway
Resource: https://reactome.org/download-data

Genes (50):
- ASAP1 (ArfGAP with SH3 domain, ankyrin repeat and PH domain 1)
- CNGB1 (cyclic nucleotide gated channel subunit beta 1)
- PRKD2 (protein kinase D2)
- RHO (rhodopsin)
- EXOC7 (exocyst complex component 7)
- EXOC1 (exocyst complex component 1)
- BBS4 (Bardet-Biedl syndrome 4)
- RAB3IP (RAB3A interacting protein)
- EXOC8 (exocyst complex component 8)
- MKKS (MKKS centrosomal shuttling protein)
- MCHR1 (melanin concentrating hormone receptor 1)
- EXOC6 (exocyst complex component 6)
- EXOC2 (exocyst complex component 2)
- BBS1 (Bardet-Biedl syndrome 1)
- UNC119B (unc-119 lipid binding chaperone B)
- BBS12 (Bardet-Biedl syndrome 12)
- INPP5E (inositol polyphosphate-5-phosphatase E)
- EXOC4 (exocyst complex component 4)
- CYS1 (cystin 1)
- TCP1 (t-complex 1)
- PKD1 (polycystin 1, transient receptor potential channel interacting)
- CCT3 (chaperonin containing TCP1 subunit 3)
- CCT8 (chaperonin containing TCP1 subunit 8)
- PTGES2 (prostaglandin E synthase 2)
- SMOX (spermine oxidase)
- TTC8 (tetratricopeptide repeat domain 8)
- BBS2 (Bardet-Biedl syndrome 2)
- LZTFL1 (leucine zipper transcription factor like 1)
- BBS9 (Bardet-Biedl syndrome 9)
- PDE6D (phosphodiesterase 6D)
- ARL6 (ARF like GTPase 6)
- CCT5 (chaperonin containing TCP1 subunit 5)
- SSTR3 (somatostatin receptor 3)
- CNGA2 (cyclic nucleotide gated channel subunit alpha 2)
- BBS10 (Bardet-Biedl syndrome 10)
- CNGA4 (cyclic nucleotide gated channel subunit alpha 4)
- ARL13B (ARF like GTPase 13B)
- RAB11A (RAB11A, member RAS oncogene family)
- BBS5 (Bardet-Biedl syndrome 5)
- ARL3 (ARF like GTPase 3)
- ARF4 (ARF GTPase 4)
- BBS7 (Bardet-Biedl syndrome 7)
- EXOC3 (exocyst complex component 3)
- RAB11FIP3 (RAB11 family interacting protein 3)
- BBIP1 (BBSome interacting protein 1)
- RAB8A (RAB8A, member RAS oncogene family)
- CCT4 (chaperonin containing TCP1 subunit 4)
- CCT2 (chaperonin containing TCP1 subunit 2)
- NUDT19 (nudix hydrolase 19)
- EXOC5 (exocyst complex component 5)
